Organism: Homo sapiens
Source: Enrichr library DepMap CRISPR GeneDependency CellLines 2023
Set type: genes whose CRISPR knockout reduces the fitness of a cancer cell line
Resource: https://depmap.org/

Genes (353):
AARS2, ACACA, ADAT3, ADRM1, AGAP9, AHCYL1, AHR, AIFM1, AKTIP, ANAPC13, ANKRD49, AQP7, ARF6, ARHGAP11A, ARL8B, ARNT, ATP5MGL, ATXN10, B3GNT2, BAD, BAP1, BET1, BRAP, BRAT1, BRCA2,
BRI3, BRMS1, BRPF1, BTAF1, C17orf58, C18ORF21, C1D, CAND1, CASC3, CBLL1, CCDC47, CCDC74B, CCNC, CD276, CDC25A, CDC42SE1, CDS2, CEP131, CFDP1, CHMP1A, CKS2, CNN2, CNOT2, COA7, COASY,
COG2, COG4, COG7, COIL, COX10, COX11, COX18, COX5B, COX6B1, COXFA4, CRTC2, CSH2, CTAGE1, CTAGE9, CTC1, CTDNEP1, CUL2, CYC1, DDI2, DDX1, DGKZ, DICER1, DLST, DNLZ, DOLK,
DOLPP1, DPM2, DRAP1, DRG1, E2F3, EGLN1, ELAVL1, ELOA, EMC1, EMC2, EMC4, ENPP7, EP300, EPOP, ESCO2, FAF2, FAM25A, FAM50A, FASN, FCHO2, FERMT2, FIS1, GATAD2A, GFM1, GLMN,
GLRX5, GNAQ, GNB1, GNB2, GNG5, GOLGA6B, GOLGA6D, GOLGA8R, GON4L, GPAT2, GPATCH1, GTF3C6, H2AC7, H3-4, HEATR3, HELZ, HNRNPUL2, HSD17B12, HSPA14, IDH3A, IGLON5, IHO1, INTS10, INTS13, INTS14,
INTS15, IPPK, IREB2, ISCA1, ITGAV, ITGB5, KAT7, KATNB1, KIAA1143, KIF18B, KIF22, KIF2C, KLHL11, KMT5B, KNTC1, KRAS, KRTAP5-3, LENG1, LGALS9B, MAEA, MALL, MANF, MAPKAP1, MAPRE1, MARCHF5,
MATR3, MBTD1, MCMBP, MDM2, MEAF6, MED10, MED16, MED19, MED23, MED24, MED25, MED7, METTL17, MITF, MLX, MMGT1, MON2, MRM2, MRPL12, MRPL16, MRPL17, MRPL19, MRPL20, MRPL23, MRPL24,
MRPL50, MRPL58, MRPL9, MRPS2, MRPS25, MRPS26, MRPS30, MRPS7, MSL1, MT2A, MTRF1L, MZT2A, NAA35, NACA2, NASP, NCOA4, NDUFA13, NDUFA2, NDUFA6, NDUFA8, NDUFAF3, NDUFB4, NDUFB5, NDUFB6, NDUFB8,
NDUFS1, NDUFS2, NFE2L1, NIPBL, NPEPPS, NR2C2AP, NSMCE1, NSMCE2, NSRP1, NSUN4, NUDT16L1, NUP58, NUTM2A, ODR4, OR4C46, OR4N2, OR6C6, OR9G1, ORC2, ORC3, OTUD5, OXSM, PAGR1, PARS2, PAXIP1,
PC, PDCD5, PDCL, PDCL3, PDE12, PGM3, PHF12, PI4KB, PLCB3, PNISR, POGZ, POLR1D, POLR1G, POLR2M, PPIH, PPM1D, PRAMEF18, PRCC, PRDM10, PRKCE, PRORP, PRPF39, PRUNE1, PSPC1, PTAR1,
PTBP1, PTCD1, PTMS, PTP4A1, PTTG1, PYM1, QRSL1, RAB7A, RABL2A, RANBP1, RARS2, RASGRP3, RCOR1, RELA, RFK, RIC8A, RICTOR, RRAGA, RSAD1, RTN4IP1, RTRAF, SAP130, SCAF1, SCG5, SEC62,
SELENOH, SEPHS1, SEPSECS, SETDB1, SHOC2, SINHCAF, SLC25A38, SLC33A1, SLC35A2, SLC38A2, SLC39A10, SLC4A7, SLC7A1, SMARCA4, SNRPA, SOWAHC, SOX10, SOX9, SPATA31A7, SPTLC2, SPTSSA, STARD7, SUGP2, TADA1, TADA2A,
TADA3, TAF13, TAF5L, TAF6L, TEDC1, TEFM, TEN1, TFAP2A, TIMM17A, TIMM8A, TMCO6, TOX4, TPRKB, TRMT10C, TRMT6, TRNAU1AP, TSC22D2, TSLIG3B, TSPYL5, TUBE1, TXNRD1, UBA5, UBE2H, UBE2V1, UBE2Z,
UBR5, UFC1, UFL1, UFM1, UGP2, UNC50, UQCC3, UTP14A, VPS16, VPS26A, VPS29, VPS36, VPS4A, WAPL, WARS2, WDR26, WDR73, WWTR1, YPEL1, ZEB2, ZFC3H1, ZMYM2, ZMYND8, ZNF273, ZNF506,
ZNF511, ZNF658, ZNHIT1

Set: Omm2.5
